Organism: Schizosaccharomyces pombe
Source: PomBase single-locus phenotype annotations

Genes whose perturbation gives this phenotype (1):
- gln1: gln1-412 (unknown, Not assayed or wild type, Enzyme assay data) PMID:2900077; gln1-45 (unknown, Not assayed or wild type, Enzyme assay data) PMID:2900077; gln1-55 (unknown, Not assayed or wild type, Enzyme assay data) PMID:2900077

Phenotype: decreased glutamate-ammonia ligase activity
A molecular function phenotype in which the observed rate of glutamate-ammonia ligase activity is decreased.
Identifier: FYPO:0002269
Synonyms: decreased glutamine synthetase activity; decreased glutamylhydroxamic synthetase activity; decreased GS activity; reduced glutamate-ammonia ligase activity
Parent terms: is a decreased catalytic activity; is a abnormal glutamate-ammonia ligase activity
